# Breast_Chen09_16genes

Organism: Homo sapiens
Source: GeneSigDB
Tissue: Breast
Study organism: Human
Platform: affy_U133Plus2
Source paper: PMID 19266279, Table11

Table 1: Malignancy-risk genes with p value<0.05

Genes (16):
- MELK (maternal embryonic leucine zipper kinase)
- CEP55 (centrosomal protein 55)
- CTPS1 (CTP synthase 1)
- SMC2 (structural maintenance of chromosomes 2)
- CKAP2 (cytoskeleton associated protein 2)
- DLGAP5 (DLG associated protein 5)
- ZWILCH (zwilch kinetochore protein)
- CENPU (centromere protein U)
- CDK1 (cyclin dependent kinase 1)
- CDKN3 (cyclin dependent kinase inhibitor 3)
- TPX2 (TPX2 microtubule nucleation factor)
- RRM2 (ribonucleotide reductase regulatory subunit M2)
- H2AZ1 (H2A.Z variant histone 1)
- KPNA2 (karyopherin subunit alpha 2)
- NUSAP1 (nucleolar and spindle associated protein 1)
- CBX7 (chromobox 7)
